increased colonic adenoma incidence
Mus musculus (genes given as human orthologs), Harmonizome dataset MPO Gene-Phenotype Associations

greater than the expected number of a benign epithelial neoplasm with a glandular organization arising in the colon, occurring in a specific population in a given time period (Mammalian Phenotype Ontology, MP_0002044)

Link: http://www.informatics.jax.org/searches/Phat.cgi?id=MP:0002044
Set type: phenotype
Association: gene-phenotype associations from phenotyping studies of knockout mice
Measurement: association by various assays depending on phenotype

Genes (7):
CDX2 TP53INP1 APC TLR2 BUB1B PTPRT FPR2
